ENO2 (Homo sapiens): relations recorded in MSigDB transcription factor motif sets

ENO2 has its expression controlled by BACH1; BACH2; GATA1; GATA6; JUN; PAX4; RXRB; SP1; SREBF1.